# B6IDS0

Organism: Drosophila melanogaster
Source: GTRD 18.06
Method: at least one ChIP-seq meta-cluster of the factor in the promoter, -1000 to +100 bp from the transcription start site

Bound genes (1004):
CG8531 Gnpat bowl heix Fsn Piezo RpL24 ball Liprin-beta CG13933 Tob jar lncRNA:CR44828 CG5815 sgll CG13390 cpo Drp1 brat RhoGAP16F CG7739 conv CG1142 CG42380 eIF1
snoRNA:Me28S-G2173 RpL11 CG14207 alc CG33170 out gish SLIRP2 Arl1 CG45065 Rpe Sfmbt mRpL41 CG4860 Vha68-1 Moe CG4496 Keap1 Mon1 CG8320 tank CG4297 Dsp1 CG5757 CG1640
asRNA:CR44512 ThrRS Eogt CG10628 CG43102 Patsas CG5953 tral CG4829 ed stumps RabGGTa Gprk2 mys TBC1d7 wrd CG9147 CG42260 brwl LanB2 hdm Hem gce mrt Nup37
barc RecQ5 SLC5A11 Obp99b CG3104 pico CG4042 RpS15Aa spi bves Regnase-1 eEF1gamma E23 Fhos Pyroxd1 RpS4 cm Smg5 Hrd3 mus301 Kank eEF1alpha1 CG34213 CG7536 larp
CG16974 CG9467 sls CG7148 asRNA:CR45999 lncRNA:CR34335 pre-mod(mdg4)-C Pi3K21B Polr2F FBgn0265180 asRNA:CR45682 Pld3 Golgin245 Mad CG42327 CG33465 lncRNA:CR44498 Eno CG10804 CG4658 ZnT63C mRpL20 CG8202 Atf3 CG7115
CG14711 CG15120 Charon lncRNA:CR33218 CG11151 CG12194 JMJD7 Lamtor3 asRNA:CR44065 spas Tapdelta cu FBgn0259705 Boot Gs2 Act5C CG6204 Flo2 CG9948 PIG-M snoRNA:Psi28S-2562 cindr l(2)k09848 CG17778 Csl4
CG3609 sau Ns2 Bem46 Nct CG34126 pre-mod(mdg4)-Y amon orb Dus3 140up CG3085 Atg4b chb CG13896 Smyd3 RpS27A PIG-A Rsbp15 CG13901 Cpsf6 EMC6 POSH CG1907 Pex14
CG18809 GstE13 shop CG9743 tst FBgn0036999 Helz asRNA:CR11538 swa CG13018 CG10413 Cad96Cb CG9004 sut1 Mppe lncRNA:CR44723 Or9a mRpS23 CngA CG7006 CG8036 Lon lncRNA:CR31044 Atg17 MED30
scat CG9471 CG1275 Kal1 U2af50 Bap60 CG14100 EloB snoRNA:Me18S-G1358a tRNA:Trp-CCA-2-2 CG17982 CG1354 PIG-F RpL41 dsd ND-MWFE CG14965 lncRNA:CR42657 CG7668 nxf4 betaggt-I TppII chn CG43736 FBgn0028336
asRNA:CR45008 Ugalt dpa MYPT-75D or Dph1 RasGAP1 lncRNA:CR44331 CG14352 CG13185 Ino80 TRAM Rlip GlcAT-S D19B bcd CG32085 RanGAP CG8132 Zaf1 Myo95E Ppt1 Ada3 CG8490 tamo
CG7379 pre-mod(mdg4)-X Arp3 Fur1 Cdk4 CG10747 CHES-1-like CG11267 Try29F asRNA:CR44429 lncRNA:CR44619 Rtnl1 Irbp18 COX5A lncRNA:flam Hasp Sox14 CG14610 CG33792 CG31855 Gmppa lncRNA:CR31840 CG10479 pre-mod(mdg4)-AD mRpL32
CG10077 hppy RpL28 RpS21 CG8306 sbb Ac13E Pex11ab rdgC Abi CG10738 garz CG4743 CG11857 CG44569 CG7246 dpr14 Ssl1 lace Ing5 mir-4981 PIG-G CG2930 CG42360 CG8142
l(1)G0320 lncRNA:CR44339 CG30411 Rpp20 Mal-A5 pre-mod(mdg4)-E mRpS2 CG32243 Rev1 bys CCHa1-R dnc CG1943 asRNA:CR46005 CG7484 Z600 CG9641 CG33116 Rs1 CG9288 snoRNA:229 RapGAP1 yki RhoGAP19D sloth2
CG12299 Cds par-6 Nup160 snoRNA:Me28S-G3255a CG43295 RpS10b CG2126 CG33169 CG12316 CG12935 sdk CIA30 CG1662 Coq7 Ciao1 Pex16 ph-d shep Cht7 yem snoRNA:Psi28S-1175a Hmg-2 Doa CG8034
Rtel1 AANATL7 CG8892 CG30373 l(3)psg2 px MED15 CG7737 sea CG13016 mgr Setx CG42837 pre-mod(mdg4)-AB Uhg4 osp CG8788 P58IPK CG32115 mthl5 Hex-A CG9522 snoRNA:Psi28S-2444 didum bun
mlt CG7330 CG3165 mbl Ptpmeg2 CG11964 Pal1 CG31638 CG5910 pre-mod(mdg4)-AE muskelin RPA1 CG34417 FBgn0259704 CG42375 mRpL23 CG11247 Rack1 CG1965 asRNA:CR45928 CG17129 Or88a moody qless mei-41
Vha16-5 lola Ip6k CG9399 lncRNA:CR46258 Nepl19 Dysb sofe eIF2Bbeta lute Srp14 CG7841 Nrx-1 CG3253 CG4049 CG3009 CG13101 Ten-a CG2921 lncRNA:CR45668 Ac78C Atg9 CG3744 AsnRS Wdr37
CG18549 yps lncRNA:CR44149 Hsc70-5 Chro jigr1 CG1236 Ype CG32137 Mcad Fbxl4 CG7694 Edem2 Dad1 MICAL-like CG32590 ben CG31174 CG15771 CG32100 SMC2 CG13921 CG7632 CG7943 glo
CG8249 RpL32 RpL30 tty DUBAI Fbw5 Pdhb Dys Karl HP1b Phyhd1 CG12096 Ip259 PIG-Q Prx6a lncRNA:CR43716 CG1607 CG4558 blw CG34231 Miro Setd3 l(3)L1231 mir-2491 X11L
Tmem18 SCCRO Vps50 Ercc1 DCTN6-p27 eIF6 Mef2 Rrp1 tRNA:Tyr-GTA-1-8 p38a FBgn0259700 Btk msk NimC4 nej mTor mtd CG5112 nkd CG3420 Vps33B Tsp42Eg Dtwd2 CG7394 Herp
CG2656 Ufd4 Sk2 Reck RluA-1 Df31 Rnp4F pes Ufsp1 frc CG32448 CG11357 Sar1 fliI CG4766 Polr2J CG17646 CG4440 chif sds22 msi magu Vha100-2 NC2alpha Mur2B
fsd Toll-7 Mkk4 pkaap lncRNA:CR43287 pre-mod(mdg4)-U Rme-8 CHMP2B CG7744 Ctl2 CG15111 Tpst asRNA:CR45804 htk tRNA:His-GTG-1-3 sloth1 bic CG2924 CAP CG1105 FBgn0264816 Hs2st CG6833 snoRNA:Or-CD11b SMC6
CG46311 l(2)34Fd CG43293 Rdh1 CG5001 Brf CG7878 Mob2 Sbat CheA56a CG2004 snoRNA:Or-aca5 Nacalpha Ogg1 Cchl Src64B unc-5 CG12099 Sptr Fib Pomp CG10947 stwl lncRNA:CR44810 RpS6
dlg1 snoRNA:Psi18S-1295 lncRNA:CR45693 IntS6 deltaCOP pigs snoRNA:Psi18S-1347a CG13994 Coq4 Best1 scaRNA:MeU5-C46 CG32176 Cdc16 psidin Gapdh2 E(spl)mdelta-HLH CG2017 lncRNA:CR43144 jagn RpL35 CG34396 CG14968 Krn CG32767 Kah
rumi M1BP CG1827 RhoGAP71E Trpm CG13501 CG10802 P5CDh1 Mer Duox RpS19b Ndfip alphaCOP APP-BP1 CG3919 RpS28b Mtl Acsf2 RabGGTb ATPsynE CG5846 CG5254 tRNA:Tyr-GTA-1-7 Elp5 lncRNA:CR44503
DEF8 SoYb lncRNA:CR32660 app CG32196 Ykt6 PIG-L MED4 aph-1 CG2608 lncRNA:CR44222 CG15747 dlp Lpin hpo sti CG12877 Neb-cGP CG8360 numb Tusp CG42361 IleRS CG10602 Usp12-46
TH1 RpS5a eIF3c CG7183 Fem-1 CG17574 CG4467 CG2698 Cyp6u1 fs(1)h Alg3 FBgn0033356 Ndf snoRNA:Irbp-a CG43658 CG10660 Cap-H2 JMJD6 His2Av CG31145 betaTub56D snoRNA:Psi28S-3327a MFS15 lncRNA:CR46036 lncRNA:CR45251
Sry-delta rdx pds5 CG2100 CG9815 CG3437 CG15390 CG13887 CG3961 Oatp30B CG31381 CG4586 snoRNA:Or-CD11a CG10898 PolD2 CG33932 Fam92 CkIalpha bbx Hsp27 Ucp4A Tcs5 Dh31-R tum Uba2
CG18622 RpS27 RhoGEF4 PNPase crp papi Dp row Su(var)2-HP2 CG14762 snoRNA:Or-CD11c CG17896 Tak1 yin Reps PTPMT1 Hexo2 Zfrp8 Ca-alpha1T Mnat9 Sur-8 pck CG4338 CG6178 CG5439
CG15237 CG13919 MFS18 CG5098 bgcn snoRNA:Me28S-A982a CG5611 Cyt-c1L r2d2 IntS9 Trmt6 Aptx SkpA faf Hsc70-4 CG12402 Polr2B RpS16 CG32808 Reph alien CG7988 CROT CG10098 Hibch
lncRNA:CR44366 FucTB CG17328 CG44286 CG15141 CG18661 PDZ-GEF gro Aef1 CG42671 CG31875 CG7071 Icmt CG8372 CG1792 Hr96 RnrS Hacl tefu Jwa elav heca sturkopf CG30122 GCS2beta
Polr2H mts lncRNA:CR45595 caly CG42353 asRNA:CR45908 ninaG Plod phr6-4 CG32075 Coq3 Nuak sp3 eIF4EHP mtSSB Sptz CG7639 RhoGAP93B Rrp40 fray CG45101 Eip75B org-1 CG42268 tun
twf Hpf1 CG12118 Nopp140 Stt3A Uba3 NaCP60E CG8841 CG10555 CG8419 CG31431 nebu CG15118 Pex10 Rab5 Muted Chchd2 sei CG2993 CG8079 Pex13 Cht11 Vps36 cuff CG3358
prage Snx21 CG42379 CG7656 Argk1 COX6B FBgn0265191 ND-ASHI Phf5a CG7747 AP-1sigma NHP2 CG12643 melt CR33222 mRpL4 Mcm2 CG15387 Dpit47 CG17271 ush ND-42 CG31224 CG1227 CG1602
GlcT CG7029 pre-mod(mdg4)-V Sec61beta gb Cnep1r2 RpL34b snoRNA:Psi28S-2949 CG42381 alpha-Man-Ib Rint1 GluProRS RpS20 GILT2 Syx4 CenG1A CG31789 Lk6 Sesn CG31808 Tom7 Kmn2 PAN3 brm CG3552
asRNA:CR43470 lncRNA:CR42794 Tsp42El Svil CG6966 AMPdeam CG17294 CG13384 OtopLa Acbp1 CG17726 CG2186 ITP Lmpt asRNA:CR44996 Msp300 CG42394 CG45064 Cnx99A Sf3b6 cact CG2258 Nhe3 CG7627 gammaTub23C
CG8188 loj l(2)gd1 CstF64 CG4294 mRpS10 pre-mod(mdg4)-W lncRNA:CR45168 Idh3g MFS10 CBP Top1 spidey Cp190 lncRNA:CR45643 CG1785 Dus2 CG4497 HPS1 zf30C SuUR CG10467 CG10147 Rbpn-5 snoRNA:Or-aca2
CG18428 CG11089 CG7099 CG5131 Hmt4-20 Mgstl CG6415 Art3 Cbp20 Nepl20 E(z) CG3625 Ent2 Sqor Hsp83 Lipt1 CG9921 dco CG14434 Pdrg1 lin-52 fws Herc4 snoRNA:Me28S-A2113 CG11309
CG7601 Tina-1 CG8353 gammaSnap1 sm Alh CG7849 CG7218 Fkbp14 ph-p ASPP mrj CG8526 CG30010 lncRNA:CR44867 InR CG1635 pasi1 HmgZ Gpat4 lncRNA:CR43963 IntS4 Tnpo aos Rab18
mars Cox17 Ank2 FBgn0053199 slv Rab3GAP1 ds Afti tRNA:His-GTG-1-2 CG4707 mRpL24 pod1 Sarm Irbp Bulli MED7 NK7.1 Phs p53 dre4 stv CR15345 CG1812 Rgl Xe7
ND-51 Chd1 bbg CG4887
